Organism: Homo sapiens
Source: Alliance of Genome Resources disease annotations
Evidence codes: IAGP association of genotype and phenotype

Associated genes (1):
- OPTN (optineurin): implicated, IAGP

Disease: amyotrophic lateral sclerosis type 12
An amyotrophic lateral sclerosis that has material basis in mutation in the OPTN gene on chromosome 10.
Identifier: DOID:0060203
Synonyms: ALS12; amyotrophic lateral sclerosis 12; amyotrophic lateral sclerosis 12 with or without frontotemporal dementia
Parent terms: is a amyotrophic lateral sclerosis
